# GO0005243 gap junction channel activity

Organism: Homo sapiens
Source: miEAA, miRWalk GO mature

microRNAs (9):
- hsa-miR-342-3p
- hsa-miR-149-5p
- hsa-miR-23b-3p
- hsa-miR-193b-3p
- hsa-miR-346
- hsa-miR-26b-5p
- hsa-miR-1-3p
- hsa-miR-206
- hsa-miR-335-5p
